Organism: Homo sapiens
Source: Enrichr library Elsevier Pathway Collection
Set type: genes taking part in a curated pathway
Resource: http://www.transgene.ru/disease-pathways/

Genes (9):
FGF2, IL10, IL10RA, IL10RB, JAK1, PGF, SOCS3, STAT3, VEGFA

Gene set: IL10/STAT3 Signaling in M2 Macrophage and Retinal Angiogenesis
